superficial stratum of r9BL
Mus musculus, Enrichr library Allen Brain Atlas

Set type: genes expressed above or below the brain average in a brain structure
Resource: http://www.brain-map.org/

Up-regulated or higher (301):
Sema4a, Myorg, Il2rg, Arl5b, Kpna7, Cyp2e1, Gpr108, Marchf1, Axin1, Slc24a1, Dkk4, Slc38a12, Fgfr4, C20ORF195, Hoxc4, Mcc, Rarres1, Cnih3, Wnt10b, Hoxc10, Krt73, Cr1l, Eif4b, Siah3, Mat1a,
Cav1, ZNF362, C3, Il12rb1, Cldn22, Myh13, Dnai7, Fam169a, Zp2, Top2a, Prps1l1, Mrps11, Irf6, Commd8, Acr, Mybpc2, Herc6, Slc16a6, Gsdmd, Zbp1, Tmem117, S100a8, Enox2, Pik3cg, Stambpl1,
Btc, Il15ra, Dpt, Syt15, Ccdc34, Tbx15, Kel, Adcy7, Nrg4, E4f1, Hnf4a, C10ORF128, Chrna10, Rab32, Ccs, Dock8, Nlrc3, Pak2, Tmem167, Lrriq3, Nrf1, C5ORF28, Scfd1, Tnni3, Npb,
Dbh, Cldn7, Cd22, Ceacam20, Rcc1l, Sass6, Pms1, Tmc3, Pnck, Tas1r3, C5ORF63, Rwdd4a, MMP23B, Shh, Reep6, Hrh1, Creb3l3, Slc10a5, Fez2, Tek, Kdm2b, Aass, Sit1, Rpia, Trim28,
Sema5b, ZNF559-ZNF177, Nod2, Epgn, Tmprss5, Tap1, Parp16, Itln1, Gfi1, Klf1, Snx8, Kcna7, Pold1, Or52l1, Tlr2, Gba1, Myo1g, Sdr16c5, Pde6c, Kcna10, Tmed6, Dynlt2b, Lsp1, Aanat, Bbs7,
Il17f, Grap2, Gpx7, Taf1d, Hapln1, Ptpn18, Abcb4, Parp10, Ggt1, Cox16, Nfe2l2, Ccne2, Unc119, Dlx2, Ccna1, Nudcd2, Cenpk, Rnf213, Abca7, Cln8, Cftr, Anxa4, Septin14, Setbp1, Spns3,
MS4A6A, Neu2, Dnmt3a, Odf2l, Sgcg, MAGEA11, C8ORF74, Exosc1, Adamts3, Htr6, CALML5, Prss42, Slc15a5, ZNF446, Spaca4, Txlng, Prkab1, Zfp69, Cdcp2, Lmo2, Slc22a15, Hars1, Il7, Mis18bp1, Ube2q2,
C2cd4a, TAS2R16, Acrbp, Gbe1, Abtb2, Klrg2, Or11h6, Itgb1bp2, Abcc6, Srms, Gdap2, Slc11a2, Nufip1, Zbtb6, Accs, Krt28, Ms4a13, Kctd19, Pstpip1, Ints9, Rpap1, Tiprl, Scn9a, Pts, Prss41,
Frem2, Sox6, Gpn3, Cga, Cspg4, C2ORF82, Evpl, Aspg, Vwf, Krt4, Agps, Ly75, Gjd2, Elof1, Zfp661, Strc, Papln, Cxcl16, C16ORF54, Vamp5, Pigx, Pinx1, Pcsk4, Pex7, Degs2,
Vsnl1, Mageb16, C9ORF173, Efcab7, Ggn, Mia2, C21ORF91, Apobec4, Cyp1b1, Tigd4, Pdzd7, Pdilt, Ccl28, Wfdc2, Hjv, Apoa5, TAS2R1, Shq1, Mos, Gpha2, Crygs, Tars1, C4ORF51, Or4c3, UGT2B28,
Asb9, Tmco5a, Cideb, Hmx1, Zdhhc4, Slc6a14, Or4m1, Rgsl1, ZNF275, Fxyd3, Slc44a3, Poc1b, Lsm2, S100a4, Nr1h3, Lsm6, Utf1, Tbc1d21, Il1rl2, Ikzf1, Fars2, Bpifa1, Gfap, Eps8l3, Kremen2,
Grin3b, Qrich2, Rubcnl, Khk, Zfp511, Lama1, Pkd1l3, Myo1f, Tssk2, Dcst1, Thada, Or13g1, Amn, Txnrd3, Itgae, Immp2l, Acvr2b, Gramd2a, Fes, Erbin, Gpr22, Gp9, Ano9, Zmat1, Mefv,
Morn3

Down-regulated or lower (300):
A3galt2, Aatf, Acad10, Acsbg1, Actb, Adam23, Adgrg1, Adgrl3, Adnp2, Ahctf1, Ak1, Akap8l, Alcam, Aldh6a1, Alg3, Aplp2, Arfgap2, Arhgap28, Arhgef5, Arhgef6, Arid4a, Arih2, Arl2bp, Arl6ip5, Atf7ip,
Atp1b1, Atp1b2, Atp5pd, Atp6v1b2, Atp6v1f, Azi2, Banf1, Banf2, Banp, Barhl2, Bclaf1, Bgn, C17ORF104, C19ORF60, C5ORF51, C6ORF222, C9ORF152, Cab39, Cabin1, Canx, Cavin3, Cbx7, Ccdc28a, Ccn5, Cd9,
Cdk17, Cecr2, Chd3, Chrac1, Cilk1, Cirsr, Clic1, Clp1, Commd7, Cox7a2, Csf1r, Csnk2a1, Cspg5, Cst3, Ctsf, Cul1, Cul2, Cyp11a1, Daam1, Dcaf13, Dcaf4, Dcbld2, Ddx3x, Dhrs7b, Dhx16,
Disp2, Dmtf1, Dnajc10, Dnajc4, Dner, Dnm1, Dnmt1, Dop1a, Dppa2, Dtnb, Dus3l, Dync1li1, Dynlt3, Efnb1, Eif2ak2, Eif2b1, Eif3c, Eif4g1, Eif5a, Elf1, Elovl4, Epha6, Eps8l2, Ergic1, Ero1a,
Fam193a, Fcsk, Frmd4a, Fuca1, Fxr2, Gabra1, Gabra3, Gjb2, Glg1, Glt6d1, Gnl2, Grip2, Gstp1, Hacl2, Higd1b, Hip1, HIST1H2BO, Hnrnpl, Hsp90b1, Ier3ip1, Ifnar1, Il1rn, Ilk, Inha, Itgad,
Itpripl2, Kat2a, Kdm4b, KIAA1467, Kif22, Klhdc3, Klhl31, Lin7c, Loxl3, Lrp1, Lrpap1, Lrrc4b, Macroh2a2, Mapk8ip1, Marchf7, Mast3, Mat2b, Mdh1, Mdm4, Med28, Meis3, Mfsd2a, Mical1, Mllt1, Mnd1,
Mrpl2, Mrto4, Mthfr, Myd88, MZT2A, N4bp3, Naa35, Ncam2, Ncdn, Ncln, Ncoa3, Ndel1, Ndfip1, Ndrg3, Ndufs3, Nectin2, Nedd1, Nell2, Nlgn3, Nob1, Nop2, Nos2, Notch4, Nox4, Noxa1,
Nr2f2, Ntan1, Nup210, Oaf, Olig2, Or2t1, Or51i2, P4hb, Pacsin1, Pank3, Pcdha6, Pcnx1, Pdia6, Pdss1, Pex16, Pf4, Pigs, Pik3r2, Pla2g4e, Plekhg6, Pmvk, Pnp, Ppa2, Ppp1r26, Ppp2r3a,
Prcc, Prdx6, Prpf6, Prss57, Psmd14, Psmg1, Lars1, Qrfpr, Rab3a, Rarg, Rbbp7, Rbm17, Rdh10, Rfxank, Rgl1, Rgs9bp, Rnf141, Rnf215, Rpgr, Rpl28, Rpl31, Rsbn1, Rtn4, Sack1c, Samd14,
Samsn1, Sash3, Scarb2, Scgb3a2, Sdha, Serinc5, SERPINB4, Setdb1, Sap130, Sgms1, Sh2b1, Shc2, Sidt2, Slc17a9, Slc25a23, Slc27a1, Smap2, Smg7, Snap25, Sorbs2, Sorcs3, Sorl1, Sos1, Sox9, Spata1,
Srfbp1, Sspn, Ssrp1, St13, St6gal1, Sult1c2, Syngr2, Syngr3, Tapbpl, Tbc1d20, Tbkbp1, Tdp1, Tef, Tfap2c, Tfap2d, Thrap3, Thsd1, Tifab, Tjp2, Tmem106b, Tmem108, Tmem242, Tmem245, Tpsg1, Trim6,
Trmt2a, Tspyl4, Tubgcp5, Ubap2, Ubl4b, Ubp1, Ubqln1, Unc93a, Usf2, Usp4, Vps26b, Vps54, Vrk1, Vtn, Whr1, Wrnip1, Wtip, Ythdf3, Ywhae, Zdhhc7, Zfp12, Zfp664, Zfyve16, ZNF780A, Zpld1
